blue light photoreceptor activity
Drosophila melanogaster, Gene Ontology annotations

The function of absorbing and responding to electromagnetic radiation with a wavelength of approximately 400-470nm. The response may involve a change in conformation.

Identifier: GO:0009882
Parent terms: is a photoreceptor activity
Aspect: molecular function
Evidence codes: IMP mutant phenotype

Genes annotated directly (1):
- cry (cryptochrome): enables, IMP PMID:10063806; IMP PMID:10233998; IMP PMID:17298948; IMP PMID:9845369
